# POU2AF1 (POU class 2 homeobox associating factor 1)

Organism: Homo sapiens
Source: ChEA3 tissue library, innate immunity
Content: genes co-expressed with the factor in samples of this tissue

Co-expressed genes (300):
KCNJ6, SCRG1, PGM5P2, RPS6KA5, SAG, SPINK9, MYLK3, PLA2R1, HNRNPA1P54, PPIAL4G, AC073065.3, FAM221A, GCNT3, CMB9-22P13.1, POTEC, MCF2L2, METTL21A, CA5A, CFAP92, SLC35G5, WFDC1, PCDHB1, KIR3DX1, RP11-307A17.2, KLRD1,
HLA-V, RP11-111M22.2, BTBD9, ZNF280B, ZBTB8B, WTIP, TOGARAM2, MRPS23, GSTO2, MROH7, CHST12, FAM107A, EFCAB11, DNAH2, ALG14, FBXL18, RP11-578F21.4, TMPRSS4, ZNF442, CYP3A5, RP5-994D16.11, MAB21L3, NEK5, PKD1L2, MYO15A,
REXO1L1P, GPLD1, ETFBKMT, NAP1L6P, ZNF26, CHST6, CFAP69, AC008914.1, NPFFR1, PLPP2, RIC8B, NOS1, CRPPA, ANXA8L1, CCDC122, GNRHR2, GDPGP1, CIBAR1P2, GEMIN6, PGBD4, GYG2P1, CFAP221, KCNH5, CLDN4, ZNF829,
ZNF891, COL28A1, SPP2, TRIM72, MGAT4C, OPRD1, METTL8, CYP4F8, SACK1F, RP11-451G4.2, ZNF665, SLC27A5, SLC9A4, CNKSR3, RHD, TMEM144, ZC3H8, DEPDC4, RP11-484L7.1, GJD2, C2orf81, ADAMTSL3, FAM228B, ZNF585B, ASB3,
CFAP97D1, TCF23, AC008132.13, FRK, CYB5R5, MMS22L, CEP41, RBM22P2, FBXO15, MS4A2, ZNF835, ZNF527, FGF13, USHBP1, ZNF99, BPHL, TNR, ZNF383, ABO, HOXB13, HYKK, ZBTB8A, LRRC74B, GALR1, KIF6,
DCD, ADAM32, FUT2, AC074141.3, C2CD3, MECOM, TMEM116, SPIRE2, SULT1B1, LIPH, AC156455.2, ZNHIT1, EXPH5, IGSF9, RP11-93O17.2, PDE10A, ONECUT3, TRIM73, RP11-229P13.2, FUT1, SPTLC3, FOLH1, KLK2, CPEB1, NOPCHAP1,
ZBTB25, KCNA7, RAD54L2, HSD17B2, TYRO3, MINAR2, CATSPERG, KLK11, OR9Q1, CCDC169, SLC4A5, GRM6, WDR31, C12orf60, TBC1D8B, IRAK1BP1, ARHGAP28, RASEF, HTN1, CCNB3P1, KRT15, STAP2, TSPAN10, ZNF426, RNFT2,
TBX5, NMD3, SIX3, EML6, TMTC3, LRCH3, MTRFR, CTRC, TFAP4, FAM241A, ELAPOR1, FLRT2, NAALADL2, LYPD5, RASSF6, EFCAB5, ADGRF1, FAM90A11, PIPSL, SLC35E3, TMEM212, GSDMB, RPAP2, MANSC1, KCNV1,
SCN2B, SRGAP1, GOLGA6L2, HINFP, ATAD3C, PDE11A, SLC2A11, CTD-2062F14.2, C4BPB, RP11-350O14.18, OR51L1, RAET1E, ZNF546, COL8A1, CRX, ZC3H11D, SPATA17, RP11-814E24.1, SLC24A2, PIGB, H4C15, C4orf36, VWDE, ATP10B, KRT26,
PRSS27, KLB, AGBL4, EFCAB12, PLAG1, CFAP74, RP11-38O23.4, AC079753.4, ACSBG1, CTD-2521M24.4, SCYL3, HERC2P8, MOGAT3, SHROOM4, SLFN12L, MYCBPAP, AC006509.7, NAV3, KCNE4, CDKL5, SMAD2, C15orf40, PDZD7, C8orf34, FSIP2,
AKR1B15, POTEM, CACNA1A, CFAP107, PCDHA5, CTC-543D15.1, ARID5B, SCLY, GTF2IRD2, LRRC74BNL, SPATA6L, AC008565.1, DPP6, KSR2, ZNF66, MC2R, LMOD3, MUCL3, NANOG, CFAP54, GOLGA6L22, SLC13A5, MIPOL1, ADGRD2, SENP5,
RP1-43O17.2, SEC14L6, RIMS2, FANCD2, SRRM4, VN2R3P, SKINT1L, PDE4C, ZNF793, CDC27P1, UBTFL11, ABCC9, INMT, TRIML2, HERC2P5, ZIK1P1, GRAMD4P3, CDC27P3, AARD, ATP1A4, SLC3A1, OLA1P3, RAD51D, SLC15A1, ZNF19
